# Paroxysmal hypertension

Organism: Homo sapiens
Source: DisGeNET, all sources
Class: Disease or Syndrome

Score 0.1 to 0.3 (8):
GDNF, MAX, RET, SDHB, SDHD, VHL, KIF1B, TMEM127

Score below 0.1, mostly text-mined (1):
SMUG1

UMLS: C0221154
